# polkadots

Organism: Gallus gallus
Source: Gene Ontology annotations
Aspect: cellular component
Evidence codes: IEA electronic annotation

A punctate, filamentous structure composed of Bcl10 that appears in the cytoplasm of T-cells shortly after T-cell receptor stimulation. Polkadots stands for Punctate Oligomeric Killing and Activating DOmains Transducing Signals.

Genes annotated directly (1):
- PCASP1 (paracaspase 1): part of, IEA

Identifier: GO:0002096
Parent terms: is a protein-containing complex; part of cytoplasm
